Stimuli-sensing channels
Rattus norvegicus, Reactome, Enrichment Map gene sets

Identifier: 10186211
Note: members projected from human orthologs

Genes (88):
Trpm5 Clcnkb Bsnd Trpc3 Ttyh3 Stoml3 Ubc Trpv3 Clcn4 Asic4 Ano5 Ano1 Unc80 Sgk1 Trpm4 Ubb Best4 Ano7 Best2 Trpv5 Unc79 Trpv6 Sri Tpcn2 Scnn1b
Clcn2 Asic5 Trpm8 Sgk3 Ano2 Sgk2 Trpm2 Trpv1 Ubbl1 Clic2 Mcoln3 Trpa1 Trdn Nalcn Ryr1 Stom Slc17a3 Raf1 Ano6 Mcoln2 Trpm1 Ano8 Clcn5 Nedd4l Trpc5
Clcnka Clcn7 Best1 Tpcn1 Trpc4 Ostm1 Clcn1 Asic3 Trpv2 Scnn1g Asic2 Trpm7 Fkbp1b Ano4 Ryr2 Ano9 Scnn1a Clca4 Trpc4ap Mcoln1 Asic1 Calm3 Best3 Trpc7 Trpc1
Ano10 Clca1 Clca2 Clcn6 Rps27a Ano3 Trpm6 Trpv4 Wwp1 Trpm3 Ttyh1 Ttyh2 Asph
